# SLC12A2

Organism: Homo sapiens
Source: miEAA, NPInter mature

microRNAs (98):
- hsa-miR-513a-3p
- hsa-miR-1271-5p
- hsa-miR-23a-3p
- hsa-miR-101-3p
- hsa-miR-548c-3p
- hsa-miR-3148
- hsa-miR-20b-3p
- hsa-miR-4307
- hsa-miR-195-3p
- hsa-miR-616-3p
- hsa-miR-410-3p
- hsa-miR-302c-3p
- hsa-miR-183-3p
- hsa-miR-302f
- hsa-miR-186-3p
- hsa-miR-515-3p
- hsa-miR-379-3p
- hsa-miR-218-1-3p
- hsa-miR-1272
- hsa-miR-500a-3p
- hsa-miR-623
- hsa-miR-33a-3p
- hsa-miR-600
- hsa-miR-499a-3p
- hsa-miR-182-3p
- hsa-miR-361-3p
- hsa-miR-2115-3p
- hsa-miR-33b-3p
- hsa-miR-374a-3p
- hsa-miR-380-3p
- hsa-miR-944
- hsa-miR-369-3p
- hsa-miR-15a-3p
- hsa-miR-4328
- hsa-miR-196b-3p
- hsa-miR-1305
- hsa-miR-302a-3p
- hsa-miR-582-3p
- hsa-miR-2355-5p
- hsa-miR-3074-3p
- hsa-miR-599
- hsa-miR-532-3p
- hsa-miR-675-3p
- hsa-miR-548o-3p
- hsa-miR-203a-3p
- hsa-miR-542-3p
- hsa-miR-4254
- hsa-miR-548m
- hsa-miR-548l
- hsa-miR-497-3p
- hsa-miR-524-3p
- hsa-miR-3145-3p
- hsa-miR-548x-3p
- hsa-miR-758-3p
- hsa-miR-496
- hsa-miR-1304-5p
- hsa-miR-29a-3p
- hsa-miR-448
- hsa-miR-298
- hsa-miR-2053
- hsa-miR-3180-3p
- hsa-miR-517-5p
- hsa-miR-549a-3p
- hsa-miR-374b-3p
- hsa-miR-15b-3p
- hsa-miR-23b-3p
- hsa-miR-424-3p
- hsa-miR-1301-3p
- hsa-miR-9-3p
- hsa-miR-23c
- hsa-miR-223-3p
- hsa-miR-519e-3p
- hsa-miR-466
- hsa-miR-605-5p
- hsa-miR-16-1-3p
- hsa-miR-29b-1-5p
- hsa-miR-3192-5p
- hsa-miR-105-3p
- hsa-miR-409-3p
- hsa-miR-517c-3p
- hsa-miR-4282
- hsa-miR-330-3p
- hsa-miR-145-3p
- hsa-miR-634
- hsa-miR-659-3p
- hsa-miR-96-3p
- hsa-miR-10b-3p
- hsa-miR-188-3p
- hsa-miR-526b-3p
- hsa-miR-649
- hsa-miR-373-3p
- hsa-miR-4330
- hsa-miR-2114-3p
- hsa-miR-556-3p
- hsa-miR-520d-3p
- hsa-miR-130a-3p
- hsa-miR-144-3p
- hsa-miR-590-3p
